flattened snout
Mus musculus, Mouse Genome Informatics, Mammalian Phenotype annotations of single-gene genotypes

a snout flattened laterally along the whole length without the appearance of distinctive curvature

Identifier: MP:0000447
Parent terms: is a abnormal snout morphology

Genes whose perturbation gives this phenotype (15):
- Prickle1 (prickle planar cell polarity protein 1): Prickle1<tm1Asw>/Prickle1<tm1Asw> PMID:25190059; Prickle1<tm1Asw>/Prickle1<tm1.2Asw> PMID:25190059
- Ptpn11 (protein tyrosine phosphatase, non-receptor type 11): Ptpn11<tm1Bgn>/Ptpn11<+> PMID:15273746
- Thoc2 (THO complex 2): Thoc2<em1Gecz>/Y PMID:38331934
- Ddr2 (discoidin domain receptor family, member 2): Ddr2<tm1.1(cre/Esr1*)Rcow>/Ddr2<tm1.1(cre/Esr1*)Rcow> PMID:24993042
- Ptcra (pre T cell antigen receptor alpha): pta/pta PMID:15548583
- Ctnnb1 (catenin beta 1): Ctnnb1<Bfc>/Ctnnb1<+> PMID:21228006
- Raf1 (Raf1 proto-oncogene, serine/threonine kinase): Raf1<tm1.1Bgn>/Raf1<+> PMID:21339642
- crf29: crf29/crf29
- Crebbp (CREB binding protein): Crebbp<tm2Pkb>/Crebbp<tm2Pkb> PMID:26730956
- Kras (Kras proto-oncogene, GTPase): Kras<tm4.1Bbd>/Kras<tm4.1Bbd> PMID:25359213
- crf22: crf22/crf22 PMID:12955145
- Acan (aggrecan): Acan<cmd>/Acan<cmd> PMID:632744
- Kmt2d (lysine (K)-specific methyltransferase 2D): Kmt2d<Gt(RRT024)Byg>/Kmt2d<+> PMID:25273096
- Sfn (stratifin): Sfn<Er>/Sfn<Er> PMID:6643653
- Gnptab (N-acetylglucosamine-1-phosphate transferase, alpha and beta subunits): Gnptab<nym>/Gnptab<nym> PMID:25107912
